Organism: Macaca mulatta
Source: Gene Ontology annotations
Aspect: biological process
Evidence codes: IEA electronic annotation

Genes annotated directly (1):
- JAG2 (jagged canonical Notch ligand 2): involved in, IEA

GO term: auditory receptor cell fate commitment
The process in which the cellular identity of auditory hair cells is acquired and determined.
Identifier: GO:0009912
Synonyms: auditory hair cell fate commitment
Parent terms: is a inner ear receptor cell fate commitment; part of inner ear auditory receptor cell differentiation
